PMC9464213-41467 2022 33063 MOESM9 ESM.xlsx-BNC2 Proteins-Gene Name BNC2
Homo sapiens, Enrichr library Rummagene transcription factors

Study: PMC9464213
Set type: gene sets mined from supplementary tables of open-access papers
Resource: https://rummagene.com/

Genes (916):
DRG1, KIRREL1, PFKL, ACTB, INTS3, ARAP1, RAB6A, ACTN4, H2AC4, NUCLEOLIN, AP2M1, INTS6L, DNM1L, H2AC19, RPL4, P4HB, AMOT, TTF2, NME1-NME2, RPS3, COL18A1, CAMK2B, VPS35, STIP1, ARPC4,
CCT4, RPL37A, EIF3CL, KIF13B, PCMT1, STX5, ANKRD52, NDEL1, LRRC59, RPS25, USP9Y, CCDC124, PLOD2, PARP1, SON, CSTF2, TAF15, EEF1B2, SSR4, H3C13, GDI2, CHERP, CSNK2B, TRIO, FN1,
LGALS7, IPO9, SYNCRIP, MACROH2A1, DSC2, DPYSL3, RPL13, RAB11A, C4B, OAS3, YWHAE, HRG, LPP, DDX17, GTPBP1, DDX46, LIMD1, ILF3, CSNK2A3, PALS1, CPSF6, S100A10, COL14A1, BNC1, CAVIN1,
C5, ANXA2, LDHAL6A, HNRNPCL1, FKBP1C, PHGDH, LEMD2, SCRIB, ADPGK, LGALS1, MCM2, TUBB, KANSL3, NME2, ACIN1, GOSR1, SERPINH1, HNRNPH3, ZDHHC13, LBR, RBM10, FKBP1A, MPRIP, PRDX6, DSC3,
SRSF10, DDX50, RPL13A, RRM2, MBOAT7, GCN1, GANAB, CHMP4BP1, DPYSL2, EIF3C, CCT6A, INTS6, PLA2G4B, HSPB1, OGT, VPS51, MYL12B, OSTF1, FABP5, DSC1, YBX1, DSG1, RAB6C, NAP1L1, DYNC1H1,
PARS2, TUBG1, OTUB1, ACBD6, ACTN1, CPNE1, HNRNPC, RPS10, ACTC1, C2CD5, TIPRL, RBM6, PKP4, RPL7, ATAD2, SEC22B, APLF, CTNND1, TRAF5, PKP1, CAPN1, PRP4K, SRM, POLR3A, LMNB2,
ZC3HAV1, SLURP2, UROD, DNPEP, DAZAP1, THRAP3, PDLIM7, GAPDH, HNRNPAB, TNPO3, CRYAB, RPS11, MAP4, RAB6D, HERC1, STAT3, DDX23, ACTR1A, MYH10, RBM14-RBM4, S100A7P3, TGM3, SF3B1, MTREX, PABPC1,
RPSA2, TRIM28, PARD3B, SFPQ, RPL37AP8, CCT8, RNF20, CHMP4B, SERPINB5, ENAH, EIF2S3B, SRSF7, CCDC88A, RPS24, CALM1, TJP1, TGM1, AMPD2, TOP2A, SMC2, FUBP3, PTPN21, CMPK1, CSE1L, CENPC,
ATP6V1B2, HNRNPA3, SRSF1, SEPTIN7, RTCA, ACTR3, WDR47, SUPT5H, RPN1, EIF3M, DHCR24, PFKM, CALML3, TPM3, PAN2, HMGB1, UACA, EIF1AX, AMOTL2, BUB3, RRBP1, UTP14C, NCKAP1, LGALS7B, HNRNPD,
C4A, TJP2, BSG, MCM5, PALLD, EFTUD2, PLOD3, PPM1B, H2AZ1, PRPF6, PTBP1, STRAP, CTNNB1, AJUBA, CBX3, CROCC, AIMP2, PARD3, CEP83, NAP1L4, RNPS1, RPL12, B4GALNT1, COPA, ELAVL1,
JUP, IK, SRRM2, LMNB1, HYOU1, HNRNPCL2, SMC3, DHX9, DDX21, ARF4, WASHC2A, SRRT, ACTA1, ANXA11, RPS6, ARFGAP2, LUC7L2, PPP2R2A, DDX39B, HNRNPA1, AHCY, MYL12A, RDX, ARHGAP21, LATS1,
ARHGEF18, PRPF40A, RPS15, ARF6, MAP4K4, PRPF8, PRMT1, NME2P1, H1-10, FLNB, KHDRBS1, RPL35A, KDM1A, SUPT16H, PALM2AKAP2, DHX15, GMPR, FLG2, ALYREF, TUBB6, SERPINB4, FRMD4A, HSPA8, CBFB, PHLDB2,
CDK5RAP3, DSP, KIF1C, TBL2, CKAP4, GNL1, ILK, DNAJC7, DYM, PPME1, ABCF2, KHSRP, EIF4A3, ANXA6, MAGI1, ARF3, SPECC1, JMJD7-PLA2G4B, RAB33B, H2AC18, CPSF7, RUVBL1, BZW1, PRRC2A, IQGAP1,
CCT3, HSP90AB1, ZNF326, HSPA1L, EIF3F, YAP1, RAB35, RPS7, CORO1C, FHL1, EIF3G, PARK7, DNTTIP2, SRRM1, FAM50A, NACA, TMED7-TICAM2, EIF3B, ASNS, HNRNPCL4, RPL29, AARS1, CDH2, RPL8, ILF2,
POLR1C, PDIA3, PC, TAF5, SNRPD3, SRSF2, LTA4H, PRDX2, ARL1, RAB1C, GNA12, EIF4H, IKZF2, RPS4X, GOLGA4, SKP1, CYTH3, AHNAK, FXR2, PPP2R5E, SLK, LZTS2, EIF4G1, AP3D1, MYL6,
RPL5, AFDN, EEF1G, CDSN, HSPD1, PCBP1, ARAF, H2AC8, CCDC85C, ARCN1, EIF5AL1, CHD4, PDLIM1, TP53, RBM39, KPNA4, LDHAL6B, HDLBP, WASHC2C, PFDN2, STT3A, RPS9, PKM, TNPO1, DNAJC21,
STAU1, RTRAF, TANC2, TUBA1B, UBR2, RPL27, MAGOH, ZC3H7B, TOR1AIP1, EEF1A1, TPM2, TRIM25, STOML2, TSN, HNRNPA1L2, SND1, PPFIA1, PLEC, PRPSAP1, CAPZA1, NUP210, SMCHD1, XRCC5, CAPRIN1, FKBP15,
CEP170, NONO, MYH9, RPL7A, HNRNPUL1, YKT6, TNNC2, S100A11, KIF4A, VBP1, SPAG5, PDZD11, EEF2, HNRNPU, SLC25A5, PRDX5, YES1, TMED3, PDCD6, CIZ1, RPL24, LRRC42, NUP205, CDC42BPB, ABCE1,
RPS14, ARPC2, ABCF2-H2BK1, COLGALT1, AP3B1, MCM3, ACP1, PSPC1, UTRN, FAU, HOOK3, EIF3A, CSRP1, H1-5, BEND3, TNS2, UBXN1, PYGB, FUBP1, SSRP1, RNF214, NPM1, KLHL25, STXBP1, HNRNPR,
KANSL1, LNX2, RPS3A, NEDD1, DARS1, SRSF9, MSN, ATP6V1E1, DSTN, RAB5C, RBMX, DHX30, ERC1, VPS26A, GEMIN4, EIF3L, YWHAG, MYO1C, POLR2A, CAV1, CSRP2, LMCD1, RPL28, NUP153, IMPA2,
FUS, EIF6, RAPH1, ARL6IP6, HMGN1, TUBB3, NUDT21, CPNE3, PPP1R12A, LMO7, RBM3, S100A7A, MYL9, S100A7, NCOR2, HSF1, LDHA, RBM25, XRCC6, DPM1, PLEKHA5, TSLIG3B, BAZ1B, CDC73, SEPTIN11,
CNTRL, SHC1, STRN3, EIF4A1, NR2F2, NSUN2, MYO18A, TMED7, PIN1, H2BC11, DDX6, PSAT1, UTP14A, SUN2, PLOD1, UPF1, SRSF5, CALML5, KIF5B, HMGB2, RRM1, RPS27, SNX12, CTPS1, MFN2,
RPL3, ZC3H15, NUMA1, PRMT5, RAB21, ARF5, CAPZA2, HNRNPF, DHX16, PPP1R13L, ATP5F1B, PPIE, PRPF19, TGM5, VCL, ANXA1, SUB1, EZR, RAB2A, TMEM43, APPL2, CTNNA1, RBBP7, SRSF6, ZFPL1,
EIF5A, ANKFY1, TKT, PAK4, LAP3, RTCB, FAF2, IFI35, PPIA, BNC2, RPL6, HNRNPA1L3, TARDBP, COL1A1, GATAD2B, RPS26P11, SWAP70, SIPA1L3, HSP90AB3P, TUBB4A, QSOX1, RPL11, GNAI2, CNN2, SMC4,
MATR3, CORO1B, NOP2, HNRNPA0, MTCL1, PCM1, RPL34, RBBP4, C3, PEBP1, COPB2, ERP44, HS1BP3, MYH11, PAN3, HOOK2, HSP90AA4P, PBRM1, CTBP1, VIM, SERPINB12, LMNA, ALDOA, H1-4, LEMD3,
HNRNPA2B1, KPNB1, RPL23A, MAGI2, GOLGB1, EXOC4, RPL9, RPS20, PPP2R1A, VAPA, STRIP1, HES1, UGGT1, AMOTL1, TRA2B, ENO1, LSM12, COL12A1, MCM6, SMARCAD1, CFL1, CSDE1, RAB7A, LASP1, PRDX4,
HSPA1A, TXLNA, DHX38, RBM14, TMPO, TLE3, LATS2, EIF1AY, KIF11, RECQL, HSP90B2P, HNRNPH1, PHF20L1, SEC11A, TUBB4B, NOP58, MCRS1, PDXDC1, SORD, TPM1, PTPN11, INTS1, PXN, KCMF1, CSTF2T,
CLTC, RBM4, DDX5, IDE, PKP2, RPSA, NFIB, RPS15A, ANXA2P2, IARS1, PPID, STAT1, KIAA1217, PCBP2, CLIC1, TRIM21, CUTA, VPS26C, SF1, RPL15, DIS3, RFC5, FSCN1, HNRNPL, PDS5B,
HDAC1, SEC23A, CAPZB, RPL27A, CALD1, CSNK2A1, FEN1, GFPT2, HSP90AA1, PIAS1, C4B_2, EIF2S3, FLNC, TPR, ARHGAP23, BRD4, EIF4B, HMGN2, CAP1, NUP160, ZYX, FRMD6, SRSF3, YWHAQ, TNPO2,
HRNR, SPTBN1, MTA2, COPG1, PRKDC, MTHFD1, DCAF7, TUBA4A, CCT5, ITGB1, PA2G4, ACBD3, RPL17, CTNNA2, RPL21, PLEKHA7, HNRNPH2, COPZ1, SNRNP200, TAGLN2, TNIK, ACTBL2, TSLIG3A, PSMC3, DUSP3,
AHNAK2, H2AX, ANXA7, WDR1, BAG3, RAB15, NUP155, PPP1R21, IGF2BP2, MYH14, ENO2, DDOST, PDCD6IP, H3C15, EPPK1, PFN1, PRKCA, SERBP1, MAGI3, RFC3, U2AF2, PAFAH1B1, RAB1B, RPL10A, RPS23,
SYNE2, PRKAA1, YWHAZ, GEMIN5, AP2A1, STRN4, LRP1, CDH11, HSF2, LIN7A, MPDZ, PPP2CB, FERMT2, HNRNPM, STMN1, RPL18, RPS27L, HSPA5, GBE1, KIF4B, PRKAR1A, CTTNBP2NL, FXR1, PRPS2, NCOA5,
ESD, PABPC3, G3BP1, KLC2, CC2D1A, SERPINA1, RASSF8, MIF, MTA1, SLC30A6, PDLIM5, XRN2, EEF1A1P5, TSG101, FBL, RPS2, RPL22, PDXDC2P, PPP1CA, PAICS, NMT1, EIF3I, TRIM26, FHOD1, EEF1D,
DDX20, HACD3, DDX1, HAT1, SMU1, NCBP1, DBNL, CDKN2A, STOM, KAZN, LZTS1, HSP90B1, LGALS3, FAM120A, EMD, MCM4, FARP1, BANF1, SNTB2, ACLY, PLEKHA4, SERPINB3, HNRNPK, PKMYT1, NF2,
KANSL2, SMC1A, TOP1, SAFB, H3C14, IPO5, TLN1, KTN1, ARG1, POLR3D, COPB1, NXN, RPL19, SUMO3, TRA2A, TP53BP2, VDAC2, SF3A3, H2BC13, DDX3X, RAN, ERBIN, SUN1, CUL1, FLNA,
TRIP6, SLTM, EIF4A2, CNN3, EPRS1, RPS13, CLASP2, UHRF1, RAI14, PGK1, TAGLN, FASN, CNOT12, EIF3D, MCM7, RNH1, PTPRF, YWHAB, ASS1, PRKCI, GOLGA3, SNRPD1, CP, RACK1, GMPS,
RPS26, FILIP1L, FABP5P3, ABLIM3, CPA4, RHOC, RPS8, TRIP13, PTPN14, CDR2, RPL14, NOP56, ACACA, VCP, RPS12, TRAP1
